spermatogenic failure 21
Saccharomyces cerevisiae S288C, Alliance of Genome Resources disease annotations

A male infertility due to acephalic spermatozoa that is characterized by acephalic spermatozoa, reduced sperm number and impaired sperm motility that has material basis in homozygous mutation in the BRDT gene on chromosome 1p22.

Identifier: DOID:0070163
Synonyms: BRDT-RELATED CONDITION; SPGF21
Parent terms: is a autosomal recessive disease; is a male infertility due to acephalic spermatozoa
Evidence codes: IEA electronic annotation

Associated genes (2):
- BDF1 (chromatin-binding protein BDF1): implicated via orthology, IEA based on BRDT (Hsa)
- BDF2 (Bdf2p): implicated via orthology, IEA based on BRDT (Hsa)
